# ZNF679 (zinc finger protein 679)

Organism: Homo sapiens
Source: ChEA3 tissue library, ovary
Content: genes co-expressed with the factor in samples of this tissue

Co-expressed genes (300):
ZNF962P, LIPN, DCT, DEFB106B, OR2T2, OR2T4, OR52D1, TPTE, RP11-481N16.1, OR4F7P, RP11-294C11.8, ZNF733P, RP11-294C11.1, PRAMEF27, KIR3DL1, OR4C5, CPO, OR4F3, DEFB108A, FABP12, DNTT, OR10J4, OR4F21, OR2H1, RGPD8,
OR10K2, RIT2, FRMPD2B, OVCH1, SEMG1, OR52B4, ANKRD20A1, AMBN, UBTFL5, PTPN20CP, OR4C3, GRXCR1, RP13-157F18.2, KRTAP20-3, OR6K4P, OR4K5, RP11-754I20.3, OR12D1, ELAVL4, SPMIP7, IGKV1OR1-1, RP11-163O19.10, OR4Q3, OR2M1P, OR52J3,
MORC1, TNP1, PPP1R3A, UGT2B24P, OR10A5, TPTE2P3, RP3-401D24.1, TCP11X3P, PLSCR5, RP11-294C11.9, MTCO3P23, OR5H1, OR6K3, OR4N2, NF1P1, RP11-1396O13.14, OR4F17, RP4-614C10.4, ADH5P4, FAM106C, IGKV2D-26, CSN2, OR6C4, FRMD7, RP11-403I13.4,
OR10K1, ADAM7, REG1B, TPTE2, FABP9, TSBP1, CH17-13I23.1, TRIM75, KRABD5P1, ATP13A5, CH17-264B6.4, PARGP1, BPIFC, SPANXN4, OR6C75, OR9K2, PPIAL4F, OR51A7, CYLC1, TARDBPP2, POTEB2, GABRR3, WDR64, GUCY2F, OR4F4,
GSTA6P, SLC9B1P2, ADGRG4, AC068279.3, TCP11X2, OR8A1, SPATA31D3, CHEK2P3, TRIM64C, ANKRD30BP1, OR10J3, RP11-368J21.3, OR4H12P, OVOS2P, ERVV-1, AC104389.32, OR1L4, OR1N2, TAS2R9, GPRC6A, CTBP2P1, ENTHD1, DEFB109B, AC125634.1, DEFB104B,
OR4F8P, OR2T6, KIR3DP1, OR4X1, GOLGA6L6, OR2M3, OR4K1, DEFB109A, MROH9, LRRC72, MYO1H, OR13C2, OR1L1, SSU72L3, OR4B1, IFNA4, OR52N1, LUZP4, RP11-626K17.5, ADAD1, SMG1P5, CXorf51B, UGT2B28, LACRT, NBPF25P,
MGAM2, OR6C3, RGPD3, SLCO6A1, DGAT2L6, SPATA31D4, ZP2, OR10H4, OR2T1, SLC26A5, GSTA12P, IMPG1, DDX4, OR1A2, ZNF72BP, OR2W1, OR51G1, PRAMEF6, RFX6, UGT2B25P, ZC2HC1B, CC2D2B, GLT6D1, OR52B2, DEFB108B,
HNRNPCL2, OR2AK2, PATE1, UBTFL2, GYPB, UOX, C2orf78, RP11-45D17.1, CR848007.2, DEFB104A, OR6C2, GOLGA8F, GUCY1B2, NBPF6, NF1P2, MUC17, SLC9B1P4, REXO1L2P, RP11-597K23.1, GPR139, OR2M2, PTPN20, SULT1C3, OR10G8, BX072566.1,
RGPD2, NPSR1, MROH2B, SMR3A, PDE6C, TRIM51DP, RP11-656G20.1, AMYP1, SPATA22, CNTNAP5, PLCZ1, SDR16C6P, PRAMEF31P, RP11-96F8.1, CT55, OR2G6, BMS1P3, OR2T3, DEFB105B, SLC9B1P3, RP11-1378G18.1, OR10X1, CTD-3187F8.12, CASP1P2, OR51F2,
OR51D1, BP-2189O9.2, SLFN14, ELSPBP1, PRAMEF25, RGPD1, CTD-2132H18.5, OR52E5, ANKRD31, DAZL, PPIAL4E, CDH12P2, RP11-72M10.2, BMS1P13, IGKV2-26, TRIM51G, DEFB108D, OR14C36, ANKRD20A17P, TRIM77BP, GOLGA8DP, RHAG, RGPD4, HFM1, SLC25A31,
POTEB, YIPF7, ANKFN1, TMPRSS11F, AC093642.5, CUBNP3, UBTFL3, TMIGD1, ANKRD20A8P, SI, PRAMEF33, MCF2, SPAM1, OR4K11P, RP11-294C11.11, LALBA, WFDC6, POTEG, OR4C10P, CCNYL3, OR56B2, BMS1P10, ACCSL, RPL31P57, OR10J1,
OR4K8P, TG, AC006548.19, OR4C13, RP11-652G5.2, TCP11X1, ASAH2, CLCA3P, DEFB121, OR2T5, MUC7, PPIP5K1, ANKRD20A4P, OR5K4, CHIA, AMY2A, SLC6A5, RP11-667F9.1, SLC9C1, BMS1P15, NBPF7P, TAS2R16, NPIPB9, NOX3, OR2D2
